Organism: Drosophila melanogaster
Source: Gene Ontology annotations
Aspect: biological process
Evidence codes: IMP mutant phenotype

Genes annotated directly (1):
- Bdbt (Bride of doubletime): involved in, IMP PMID:24210908

Further genes annotated to more specific terms (37):
- alien (alien)
- Atg8a (Autophagy-related 8a)
- bam (bag of marbles)
- bchs (blue cheese)
- Cand1 (Cullin-associated and neddylation-dissociated 1)
- car (carnation)
- CG13705 (uncharacterized protein)
- CG30496 (uncharacterized protein)
- CG32237 (uncharacterized protein)
- CG4911 (uncharacterized protein)
- CG8209 (uncharacterized protein)
- CSN1a (COP9 signalosome subunit 1a)
- CSN1b (COP9 signalosome subunit 1b)
- CSN3 (COP9 signalosome subunit 3)
- CSN4 (COP9 signalosome subunit 4)
- CSN5 (COP9 signalosome subunit 5)
- CSN6 (COP9 signalosome subunit 6)
- CSN7 (COP9 signalosome subunit 7)
- CSN8 (COP9 signalosome subunit 8)
- Cul1 (Cullin 1)
- Diap1 (Death-associated inhibitor of apoptosis 1)
- Diap2 (Death-associated inhibitor of apoptosis 2)
- dod (dodo)
- FANCI (Fanconi anemia complementation group I)
- FipoQ (F-box involved in polyQ pathogenesis)
- fu (fused)
- krz (kurtz)
- Ndfip (Nedd4 family interacting protein)
- Rabex-5 (Rabaptin-5-associated exchange factor for Rab5)
- Rack1 (Receptor of activated protein kinase C 1)
- rb (ruby)
- rpr (reaper)
- SCCRO (Squamous cell carcinoma-related oncogene)
- SCCRO3 (Squamous cell carcinoma-related oncogene 3)
- SCCRO4 (Squamous cell carcinoma-related oncogene 4)
- Son (Son RNA binding protein)
- STUB1 (STIP1 homology and U-box containing protein 1)

GO term: regulation of post-translational protein modification
Any process that modulates the frequency, rate or extent of post-translational protein modification.
Identifier: GO:1901873
Synonyms: regulation of post-translational amino acid modification; regulation of post-translational modification; regulation of posttranslational amino acid modification; regulation of posttranslational modification; regulation of posttranslational protein modification; regulation of PTM
Parent terms: is a regulation of protein modification process
Regulates: regulates post-translational protein modification
Child terms with annotated genes: negative regulation of post-translational protein modification (7); positive regulation of post-translational protein modification (18); regulation of protein modification by small protein conjugation or removal (37)
